Organism: Caenorhabditis elegans
Source: Gene Ontology annotations
Aspect: biological process
Evidence codes: IEA electronic annotation; ISS sequence or structural similarity

Genes annotated directly (1):
- pgs-1 (CDP-diacylglycerol--glycerol-3-phosphate 3-phosphatidyltransferase): involved in, IEA; ISS PMID:22174409

Further genes annotated to more specific terms (2):
crls-1, Y71F9B.2

GO term: phosphatidylglycerol biosynthetic process
The chemical reactions and pathways resulting in the formation of phosphatidylglycerols, any of a class of phospholipids in which the phosphatidyl group is esterified to the hydroxyl group of glycerol.
Identifier: GO:0006655
Synonyms: phosphatidylglycerol anabolism; phosphatidylglycerol biosynthesis; phosphatidylglycerol formation; phosphatidylglycerol synthesis
Parent terms: is a phosphatidylglycerol metabolic process; is a glycerophospholipid biosynthetic process
Child terms with annotated genes: cardiolipin biosynthetic process (3)
